# GO0031526 brush border membrane

Organism: Mus musculus
Source: miEAA, miRWalk GO mature

microRNAs (12):
mmu-miR-297a-5p, mmu-miR-136-5p, mmu-miR-223-3p, mmu-miR-340-5p, mmu-miR-7b-5p, mmu-miR-124-3p, mmu-miR-425-5p, mmu-miR-15a-5p, mmu-miR-9-5p, mmu-miR-181a-5p, mmu-miR-26a-5p, mmu-miR-324-3p
